Gene list: Thoracolumbar Scoliosis
Species: Homo sapiens
Database: Harmonizome dataset DisGeNET Gene-Disease Associations
Link: https://www.disgenet.org/browser/0/1/0/C0749379
Set type: disease
Association: gene-disease associations curated from genetic association studies
Measurement: genetic association by data aggregation from genome-wide association and other genetic association studies

Genes (19):
ABCD1, CLCF1, COL6A2, FBN2, FKBP14, GBA1, MYO18B, PDGFRB, PEX6, PIEZO2, PLOD1, ROBO3, ROR2, RPS6KA3, RSPRY1, SOX5, TMEM94, TTN, USP9X
